C3orf36 (Homo sapiens): relations recorded in MSigDB transcription factor motif sets

C3orf36 has its expression controlled by DDIT3; FOXO4; GFI1; LEF1; NF1; YY1.